# KDM8

Organism: Homo sapiens
Source: miEAA, miRTarBase mature

microRNAs (2):
hsa-miR-149-5p hsa-miR-378c
